Organism: Sus scrofa
Source: Gene Ontology annotations
Aspect: biological process
Evidence codes: IBA biological aspect of ancestor; IEA electronic annotation; ISS sequence or structural similarity

Genes annotated directly (6):
- AKNA (AT-hook transcription factor): involved in, IBA; IEA
- SOX9 (SRY-box transcription factor 9): involved in, ISS
- TGFB1 (transforming growth factor beta 1): involved in, ISS; IEA
- TGFB2 (transforming growth factor beta 2): involved in, ISS
- TGFBR3 (transforming growth factor beta receptor 3): involved in, IBA; IEA; ISS PMID:1333192
- TGFBR3L (transforming growth factor beta receptor 3 like): involved in, IBA

Genes annotated directly: involved in, IEA (21):
- LOXL2 (lysyl oxidase like 2)
- NOTCH1 (notch receptor 1)
- FGFR1 (fibroblast growth factor receptor 1)
- SACK1D (scaffolding CK1 anchoring protein D)
- EPB41L5 (erythrocyte membrane protein band 4.1 like 5)
- SMAD4 (SMAD family member 4)
- WNT5A (Wnt family member 5A)
- SNAI1 (snail family transcriptional repressor 1)
- TGFBR1 (transforming growth factor beta receptor 1)
- HMGA2 (high mobility group AT-hook 2)
- SP6 (Sp6 transcription factor)
- CUL7 (cullin 7)
- SLC39A10 (solute carrier family 39 member 10)
- NOTCH4 (notch receptor 4)
- MSX1 (msh homeobox 1)
- BMP2 (bone morphogenetic protein 2)
- HIF1A (hypoxia inducible factor 1 subunit alpha)
- SNAI2 (snail family transcriptional repressor 2)
- TRIM28 (tripartite motif containing 28)
- DLG5 (discs large MAGUK scaffold protein 5)
- LOXL3 (lysyl oxidase like 3)

Further genes annotated to more specific terms (13):
- EDN1 (endothelin 1)
- KBTBD8 (kelch repeat and BTB domain containing 8)
- NOLC1 (nucleolar and coiled-body phosphoprotein 1)
- LRP6 (LDL receptor related protein 6)
- HAS2 (hyaluronan synthase 2)
- ENG (endoglin)
- EDNRA (endothelin receptor type A)
- HEYL (hes related family bHLH transcription factor with YRPW motif like)
- KLHL12 (kelch like family member 12)
- CHRD (chordin)
- TCOF1 (treacle ribosome biogenesis factor 1)
- GSC (goosecoid homeobox)
- HEY2 (hes related family bHLH transcription factor with YRPW motif 2)

GO term: epithelial to mesenchymal transition
A transition where an epithelial cell loses apical/basolateral polarity, severs intercellular adhesive junctions, degrades basement membrane components and becomes a migratory mesenchymal cell.
Identifier: GO:0001837
Synonyms: EMT; epithelial-mesenchymal transition; mesenchymal cell differentiation from epithelial cell
Parent terms: is a mesenchymal cell differentiation
Child terms with annotated genes: neural crest formation (10); cardiac epithelial to mesenchymal transition (11)
